umbilical hernia
Homo sapiens, Harmonizome dataset HPO Gene-Disease Associations

A intestinal disease characterized by the protrusion by part of the intestine though an opening in the abdominal muscles. (Human Disease Ontology, DOID_0060321)

Link: http://compbio.charite.de/hpoweb/showterm?id=HP:0001537
Set type: phenotype
Association: gene-phenotype associations by mapping disease genes to disease phenotypes
Measurement: association by data aggregation

Genes (151):
ABCC9, ACTG2, ADAMTS2, AGA, AGPAT2, ALDH18A1, ANTXR1, ARSB, ARVCF, ATP7A, ATRX, B3GLCT, BAZ1B, BMP1, BRCA2, BRIP1, BSCL2, CCBE1, CHD7, CHL1, CHRNG, CHST14, CLDN19, CLIP2, CNTN4,
COL1A1, COL2A1, COL3A1, COL5A1, COL5A2, COMT, CRBN, DLL3, DNMT3A, DNMT3B, DUOX2, DUOXA2, EFNB1, EHMT1, ELN, EOGT, ERCC4, EZH2, FANCA, FANCB, FANCC, FANCD2, FANCE, FANCF, FANCG,
FANCI, FANCL, FANCM, FBLN5, FBN1, FGD1, FGFR2, FGFR3, FKBP14, FRAS1, FREM2, FTO, GATA6, GJA1, GLI3, GLRA1, GLRB, GNPTAB, GP1BB, GPC3, GPC4, GPC6, GPHN, GRIP1, GTF2I,
GTF2IRD1, GUSB, HDAC4, HDAC8, HES7, HESX1, HIRA, HSPG2, IDS, IDUA, IKBKG, INSR, IYD, KCNJ8, KIF7, LBR, LFNG, LHX3, LHX4, LIMK1, LRP2, LTBP4, MBTPS2, MED12, MEGF8,
MESP2, MPST, NFIX, NOTCH1, NOTCH2, NSDHL, OCRL, PALB2, PAX8, PORCN, POU1F1, PRDM5, PROP1, PTCH1, RAB23, RAB40AL, RAD51C, RFC2, RIN2, ROR2, SALL1, SEMA3E, SH3PXD2B, SHANK3, SKI,
SLC26A2, SLC2A10, SLC5A5, SLC6A5, SLCO5A1, SLX4, SMAD3, SRCAP, SULF1, TBL2, TBX1, TG, TGFBR2, THRA, THRB, TMEM70, TNXB, TP63, TPO, TRHR, TRIP11, TSHB, TSHR, UFD1, WNT5A,
ZBTB24
